Organism: Homo sapiens
Source: Harmonizome dataset GeneRIF Biological Term Annotations
Set type: biological term
Association: gene-biological term associations from literature-supported statements describing functions of genes
Measurement: association by literature curation

Genes (8):
RTN2, MFN2, PMP22, MAPT, EPS15, SPART, NEFL, SOD1

Gene set: axonopathy
